thymidine kinase activity
Xenopus tropicalis, Gene Ontology annotations

Catalysis of the reaction: ATP + thymidine = ADP + thymidine 5'-phosphate.

Identifier: GO:0004797
Parent terms: is a deoxynucleoside kinase activity
Aspect: molecular function
Evidence codes: IBA biological aspect of ancestor; IEA electronic annotation

Genes annotated directly (4):
- aqp1 (aquaporin 1 (Colton blood group)): enables, IEA
- tk1 (thymidine kinase 1): enables, IEA; IBA
- tk2 (thymidine kinase 2, mitochondrial): enables, IEA
- tpd52 (tumor protein D52): enables, IEA
